Organism: Mus musculus
Source: Gene Ontology annotations
Aspect: molecular function
Evidence codes: IDA direct assay; IEA electronic annotation; IMP mutant phenotype; ISO sequence orthology; ISS sequence or structural similarity

Genes annotated directly (5):
- Akr1c21 (aldo-keto reductase family 1, member C21): enables, IMP PMID:20124700; ISO
- Akr1d1 (aldo-keto reductase family 1, member D1): enables, IEA
- Dhrs11 (dehydrogenase/reductase 11): enables, ISS; IEA; ISO
- Hsd17b1 (hydroxysteroid (17-beta) dehydrogenase 1): enables, IDA PMID:9658408
- Hsd17b3 (hydroxysteroid (17-beta) dehydrogenase 3): enables, IEA

Genes annotated directly: enables, ISO (8):
Akr1c19 Akr1c18 Akr1c12 Akr1c14 Akr1c13 Akr1c20 Akr1c6 Akr1cl

Further genes annotated to more specific terms (7):
Akr1b10, Akr1b7, Akr1b8, Dhrs1, Hsd17b12, Hsd17b6, Srd5a2

GO term: 17-beta-hydroxysteroid dehydrogenase (NADP+) activity
Catalysis of the reaction: a 17-beta-hydroxysteroid + NADP+ = a 17-oxosteroid + NADPH + H+.
Identifier: GO:0072582
Parent terms: is a steroid dehydrogenase activity, acting on the CH-OH group of donors, NAD or NADP as acceptor
Child terms with annotated genes: testosterone dehydrogenase (NADP+) activity (18)
